Organism: Drosophila melanogaster
Source: FlyBase phenotype annotations (phenotypic class, or the anatomical structure affected)

Genes whose perturbation gives this phenotype (8):
- Dark (Death-associated APAF1-related killer): Dark<CD4> (adult stage, ectopic) PMID:23784845
- Diap1 (Death-associated inhibitor of apoptosis 1): Diap1<6-3s> (adult stage, ectopic) PMID:23784845
- Dredd (Death related ced-3/Nedd2-like caspase): Dredd<D55> (adult stage, ectopic) PMID:23784845
- Drice (Death related ICE-like caspase): Drice<Δ1> (adult stage, ectopic) PMID:23784845; Drice<17> (adult stage, ectopic) PMID:23784845
- Dronc (Death regulator Nedd2-like caspase): Dronc<I29> (adult stage, ectopic) PMID:23784845
- Fmr1 (Fragile X messenger ribonucleoprotein 1): Fmr1<Δ50M> PMID:21596027
- Strica (Ser/Thr-rich caspase): Strica<4> (adult stage, ectopic) PMID:23784845
- usp (ultraspiracle): usp<3> (pupal stage, somatic clone - Minute background) PMID:30637539

Further genes annotated to more specific terms (98):
- Abd-B (Abdominal B)
- acj6 (abnormal chemosensory jump 6)
- AGO1 (Argonaute-1)
- AkhR (Adipokinetic hormone receptor)
- Ance-3 (Ance-3)
- arm (armadillo)
- Atf-2 (Activating transcription factor-2)
- Atpalpha (Na pump alpha subunit)
- Atx2 (Ataxin-2)
- babos (babos)
- bsk (basket)
- Bx (Beadex)
- CadN (Cadherin-N)
- CaMKI (Calcium/calmodulin-dependent protein kinase I)
- CG42260 (uncharacterized protein)
- Clk (Clock)
- cry (cryptochrome)
- Cul1 (Cullin 1)
- cyc (cycle)
- D (Dichaete)
- Dcr-1 (Dicer-1)
- Delta (delta)
- disco (disconnected)
- dock (dreadlocks)
- drosha (drosha)
- drpr (draper)
- Dscam1 (Down syndrome cell adhesion molecule 1)
- fand (fandango)
- Fas2 (Fasciclin 2)
- Fbxl4 (F box and leucine-rich-repeat gene 4)
- Fer2 (48 related 2)
- Fili (Fish-lips)
- fkh (fork head)
- FoxP (Forkhead box P)
- fru (fruitless)
- fuss (fussel)
- G6P (Glucose-6-Phosphatase)
- Galphas (G protein alpha subunit s)
- gl (glass)
- GLaz (Glial Lazarillo)
- gt (giant)
- ham (hamlet)
- Hr39 (Hormone receptor-like in 39)
- Hr51 (Hormone receptor 51)
- jing (jing)
- kug (kugelei)
- Lkr (Leucokinin receptor)
- LpR1 (Lipophorin receptor 1)
- lush (lush)
- mam (mastermind)
- mir-210 (mir-210 stem loop)
- mir-263b (mir-263b stem loop)
- mt:ATPase6 (mitochondrial ATPase subunit 6)
- N (Notch)
- nAChRalpha6 (nicotinic Acetylcholine Receptor alpha6)
- Nlg4 (Neuroligin 4)
- Nmnat (Nicotinamide mononucleotide adenylyltransferase)
- norpA (no receptor potential A)
- Nos (Nitric oxide synthase)
- NPFR (Neuropeptide F receptor)
- Nrg (Neuroglian)
- nrm (neuromusculin)
- nub (nubbin)
- numb (numb)
- Or42a (Odorant receptor 42a)
- Or47b (Odorant receptor 47b)
- Or83c (Odorant receptor 83c)
- Orco (Odorant receptor co-receptor)
- orion (orion)
- Osi8 (Osiris 8)
- park (parkin)
- pasha (partner of drosha)
- Pdf (Pigment-dispersing factor)
- Pdfr (Pigment-dispersing factor receptor)
- pdm3 (pou domain motif 3)
- Pink1 (PTEN-induced putative kinase 1)
- plum (plum)
- ppk23 (pickpocket 23)
- psidin (phagocyte signaling impaired)
- Rac1 (Rac1)
- Rh7 (Rhodopsin 7)
- rho (rhomboid)
- rn (rotund)
- Rnb (R and B)
- robo1 (roundabout 1)
- robo3 (roundabout 3)
- S (Star)
- Sema1a (Semaphorin 1a)
- shep (alan shepard)
- sim (single-minded)
- skl (sickle)
- sli (slit)
- Snmp1
- so (sine oculis)
- sol (small optic lobes)
- Strip (Striatin interacting protein)
- Ubx (Ultrabithorax)
- Wnt5 (Wnt oncogene analog 5)

Phenotype: peptidergic neuron
Any neuron (FBbt:00005106) that is capable of some peptide secretion (GO:0002790).
Identifier: FBbt:00004101
Parent terms: is a neuron
Child terms with annotated genes: Pdf neuron (18); insulin secreting cell of pars intercerebralis (2); Ilp7 neuron (1); sNPF neuron (56); corazonin neuron (3); CCAP neuron (1); adult peptidergic neuron (76); larval peptidergic neuron (20); Leucokinin neuron (3)
